Disease: Bryant-Li-Bhoj neurodevelopmental syndrome 2
Species: Homo sapiens
Database: Rat Genome Database disease ontology annotations
Description: A Bryant-Li-Bhoj neurodevelopmental syndrome that is characterized predominantly by moderate to severe global developmental delay with impaired intellectual development, poor or absent speech, and delayed motor milestones nd that has material basis in heterozygous mutation in the H3F3B gene on chromosome 17q25.
Identifier: DOID:0051012
Synonyms: BRYLIB2
Parent terms: is a Bryant-Li-Bhoj neurodevelopmental syndrome
Evidence codes: IAGP association of genotype and phenotype

Genes annotated directly (1):
- H3-3B (H3.3 histone B): IAGP from ClinVar; IAGP from OMIM; IAGP from ClinVar PMID:25741868; 2 more
